Inositol phosphate metabolism
Gallus gallus, miEAA, KEGG mature

microRNAs (2):
- gga-miR-199-5p
- gga-miR-23b-5p
